# GABA biosynthetic process

Organism: Sus scrofa
Source: Gene Ontology annotations
Aspect: biological process
Evidence codes: IBA biological aspect of ancestor; IEA electronic annotation

The chemical reactions and pathways resulting in the formation of gamma-aminobutyric acid (GABA, 4-aminobutyrate), an amino acid which acts as a neurotransmitter in some organisms.

Genes annotated directly (3):
- LOC110261667 (glutamate decarboxylase 1-like): involved in, IBA
- GAD2 (glutamate decarboxylase 2): involved in, IBA
- GAD1 (glutamate decarboxylase 1): involved in, IBA; IEA

Identifier: GO:0009449
Synonyms: 4-aminobutanoate biosynthesis; 4-aminobutanoate biosynthetic process; 4-aminobutyrate biosynthesis; 4-aminobutyrate biosynthetic process; GABA biosynthesis; gamma-aminobutyric acid anabolism
Parent terms: is a amino acid biosynthetic process; is a non-proteinogenic amino acid biosynthetic process
